glycine catabolic process
Mus musculus, Gene Ontology annotations

The chemical reactions and pathways resulting in the breakdown of glycine.

Identifier: GO:0006546
Synonyms: glycine breakdown; glycine catabolism; glycine degradation
Parent terms: is a glycine metabolic process; is a amino acid catabolic process; is a proteinogenic amino acid catabolic process
Child terms with annotated genes: glycine decarboxylation via glycine cleavage system (3)
Aspect: biological process
Evidence codes: IEA electronic annotation; ISO sequence orthology; ISS sequence or structural similarity

Genes annotated directly (3):
- Amt (aminomethyltransferase): involved in, IEA
- Gldc (glycine decarboxylase): involved in, IEA; ISS; ISO
- Gnmt (glycine N-methyltransferase): involved in, ISO

Further genes annotated to more specific terms (1):
Gcsh
